AUROTHIOGLUCOSE
Homo sapiens, DSigDB

Evidence: PubChem bioassay activity

Targets (3):
- AR (androgen receptor): Ratio Potency (uM) 7.85827 uM; Potency 10.6822 uM
- TDP1 (tyrosyl-DNA phosphodiesterase 1): Potency 23.715 uM
- NR3C1 (nuclear receptor subfamily 3 group C member 1)
